Organism: Homo sapiens
Source: miEAA, NPInter mature

microRNAs (2):
hsa-miR-216a-3p, hsa-miR-22-3p

microRNA set: NONHSAG003131
